Organism: Mus musculus
Source: Gene Ontology annotations
Aspect: biological process
Evidence codes: IBA biological aspect of ancestor; IDA direct assay; IEA electronic annotation; IMP mutant phenotype; ISO sequence orthology; ISS sequence or structural similarity; NAS non-traceable author statement; TAS traceable author statement

Genes annotated directly (47):
- Actb (actin, beta): involved in, NAS PMID:11175787; NAS PMID:15985610
- Actl6a (actin-like 6A): involved in, NAS PMID:11175787; NAS PMID:15985610
- Actl6b (actin-like 6B): involved in, NAS PMID:11175787; NAS PMID:15985610
- Akirin1 (akirin 1): involved in, IMP PMID:18255059; IMP PMID:30746755; IBA
- Arid1a (AT-rich interaction domain 1A): involved in, NAS PMID:11175787
- Arid2 (AT-rich interaction domain 2): involved in, NAS PMID:15985610
- Boc (BOC cell adhesion associated, oncogene regulated): involved in, IMP PMID:11782431; IEA
- Brd7 (bromodomain containing 7): involved in, NAS PMID:15985610
- Btg1 (BTG anti-proliferation factor 1): acts upstream of or within, ISO
- Ccl8 (C-C motif chemokine ligand 8): acts upstream of or within, IMP PMID:23844157
- Cdon (cell adhesion associated, oncogene regulated): involved in, TAS PMID:11782431; IEA
- Csrp3 (cysteine and glycine-rich protein 3): acts upstream of or within, ISO
- Cxcl9 (C-X-C motif chemokine ligand 9): acts upstream of or within, IMP PMID:23844157
- Dpf3 (double PHD fingers 3): involved in, NAS PMID:11175787
- Flt3l (FMS-like tyrosine kinase 3 ligand): acts upstream of or within, IMP PMID:23844157
- Hif1an (hypoxia-inducible factor 1, alpha subunit inhibitor): involved in, IEA; ISO
- Igfbp3 (insulin-like growth factor binding protein 3): involved in, ISS; IEA; ISO
- Kat5 (K(lysine) acetyltransferase 5): involved in, ISS; IEA; ISO
- Lrrc8a (leucine rich repeat containing 8A VRAC subunit A): involved in, IMP PMID:31387946
- Map3k5 (mitogen-activated protein kinase kinase kinase 5): involved in, IDA PMID:22337877
- Mapk14 (mitogen-activated protein kinase 14): involved in, IMP PMID:22847234
- Mef2c (myocyte enhancer factor 2C): involved in, ISS; ISO
- Mustn1 (musculoskeletal, embryonic nuclear protein 1): involved in, IMP PMID:20130207
- Myf5 (myogenic factor 5): involved in, IBA
- Myf6 (myogenic factor 6): involved in, IBA
- Myod1 (myogenic differentiation 1): involved in, IBA
- Myog (myogenin): involved in, IDA PMID:22847234; IBA
- Nr2c2 (nuclear receptor subfamily 2, group C, member 2): involved in, IDA PMID:22337877
- Pbrm1 (polybromo 1): involved in, NAS PMID:15985610
- Phf10 (PHD finger protein 10): involved in, NAS PMID:15985610
- Plcb1 (phospholipase C, beta 1): involved in, IDA PMID:15174099
- Ranbp3l (RAN binding protein 3-like): involved in, IMP PMID:25755279
- Rbm24 (RNA binding motif protein 24): involved in, ISS
- Ripor2 (RHO family interacting cell polarization regulator 2): involved in, ISS; ISO
- Smarca2 (SWI/SNF related BAF chromatin remodeling complex subunit ATPase 2): involved in, NAS PMID:11175787
- Smarca4 (SWI/SNF related, matrix associated, actin dependent regulator of chromatin, subfamily a, member 4): involved in, NAS PMID:11175787; NAS PMID:15985610
- Smarcb1 (SWI/SNF related BAF chromatin remodeling complex subunit B1): involved in, NAS PMID:11175787; NAS PMID:15985610
- Smarcc1 (SWI/SNF related BAF chromatin remodeling complex subunit C1): involved in, NAS PMID:11175787; NAS PMID:15985610
- Smarcc2 (SWI/SNF related BAF chromatin remodeling complex subunit C2): involved in, NAS PMID:11175787; NAS PMID:15985610
- Smarcd1 (SWI/SNF related BAF chromatin remodeling complex subunit D1): involved in, NAS PMID:11175787; NAS PMID:15985610
- Smarcd2 (SWI/SNF related BAF chromatin remodeling complex subunit D2): involved in, NAS PMID:11175787; NAS PMID:15985610
- Smarcd3 (SWI/SNF related BAF chromatin remodeling complex subunit D3): involved in, NAS PMID:11175787
- Smarce1 (SWI/SNF related BAF chromatin remodeling complex subunit E1): involved in, NAS PMID:11175787; NAS PMID:15985610
- Smyd1 (SET and MYND domain containing 1): involved in, IEA; ISO
- Sox4 (SRY (sex determining region Y)-box 4): involved in, IDA PMID:26291311; IEA; ISO
- Tnfsf14 (tumor necrosis factor (ligand) superfamily, member 14): acts upstream of or within, IMP PMID:23844157
- Xkr8 (XK related 8): involved in, IMP PMID:28881496; IEA; ISO

Genes annotated directly: involved in, ISO (5):
Zfhx3 Neu2 Ilk Mos Pik3r1

Complexes and other annotated entities (18):
- Muscle cell-specific SWI/SNF ATP-dependent chromatin remodeling complex, ACTL6A-ARID1A-SMARCA4 variant: involved in, NAS PMID:11175787
- SWI/SNF ATP-dependent chromatin remodeling complex, ACTL6B-ARID1A-SMARCA4 variant: involved in, NAS PMID:11175787
- SWI/SNF ATP-dependent chromatin remodeling complex, ACTL6A-ARID1A-SMARCA2 variant: involved in, NAS PMID:11175787
- Muscle cell-specific SWI/SNF ATP-dependent chromatin remodeling complex, ACTL6A-ARID1B-SMARCA4 variant: involved in, NAS PMID:11175787
- SWI/SNF ATP-dependent chromatin remodeling complex, ACTL6A-ARID1A-SMARCA4 variant: involved in, NAS PMID:11175787
- Polybromo-associated SWI/SNF ATP-dependent chromatin remodeling complex, ACTL6B variant: involved in, NAS PMID:15985610
- Muscle cell-specific SWI/SNF ATP-dependent chromatin remodeling complex, ACTL6B-ARID1B-SMARCA2 variant: involved in, NAS PMID:11175787
- SWI/SNF ATP-dependent chromatin remodeling complex, ACTL6A-ARID1B-SMARCA4 variant: involved in, NAS PMID:11175787
- SWI/SNF ATP-dependent chromatin remodeling complex, ACTL6A-ARID1B-SMARCA2 variant: involved in, NAS PMID:11175787
- Polybromo-associated SWI/SNF ATP-dependent chromatin remodeling complex, ACTL6A variant: involved in, NAS PMID:15985610
- SWI/SNF ATP-dependent chromatin remodeling complex, ACTL6B-ARID1B-SMARCA2 variant: involved in, NAS PMID:11175787
- SWI/SNF ATP-dependent chromatin remodeling complex, ACTL6B-ARID1B-SMARCA4 variant: involved in, NAS PMID:11175787
- Muscle cell-specific SWI/SNF ATP-dependent chromatin remodeling complex, ACTL6B-ARID1B-SMARCA4 variant: involved in, NAS PMID:11175787
- Muscle cell-specific SWI/SNF ATP-dependent chromatin remodeling complex, ACTL6A-ARID1A-SMARCA2 variant: involved in, NAS PMID:11175787
- Muscle cell-specific SWI/SNF ATP-dependent chromatin remodeling complex, ACTL6B-ARID1A-SMARCA2 variant: involved in, NAS PMID:11175787
- Muscle cell-specific SWI/SNF ATP-dependent chromatin remodeling complex, ACTL6A-ARID1B-SMARCA2 variant: involved in, NAS PMID:11175787
- Muscle cell-specific SWI/SNF ATP-dependent chromatin remodeling complex, ACTL6B-ARID1A-SMARCA4 variant: involved in, NAS PMID:11175787
- SWI/SNF ATP-dependent chromatin remodeling complex, ACTL6B-ARID1A-SMARCA2 variant: involved in, NAS PMID:11175787

GO term: positive regulation of myoblast differentiation
Any process that activates or increases the frequency, rate or extent of myoblast differentiation. A myoblast is a mononucleate cell type that, by fusion with other myoblasts, gives rise to the myotubes that eventually develop into skeletal muscle fibers.
Identifier: GO:0045663
Synonyms: up regulation of myoblast differentiation; up-regulation of myoblast differentiation; upregulation of myoblast differentiation
Parent terms: is a positive regulation of cell differentiation; is a regulation of myoblast differentiation
Regulates: positively regulates myoblast differentiation
